Transcription factor: NFATC3 (nuclear factor of activated T cells 3)
Species: Homo sapiens
Database: ChEA3 tissue library, liver
Content: genes co-expressed with the factor in samples of this tissue

Co-expressed genes (300):
RPL23AP34, RP11-382B18.5, RP11-303G3.6, RP11-403P17.5, RP11-505K9.4, API5P2, CCDC179, BP-2171C21.2, MRPL35P3, ULK4P2, AC005779.2, HNRNPA1P62, BMS1P21, SPINK7, CLCP1, RP11-403I13.4, CTD-2666L21.1, RP11-84A14.6, XX-FW81066F1.2, ADAD2, RP11-274B21.13, OR5AK2, PCBP2P1, YTHDF3, RP5-937E21.8,
CCPG1, BMS1P4, AC018804.6, UBXN8, HCG22, CEP164P1, TEX12, FAM25A, FAM91A1, RP11-157L3.6, AC007228.8, PGBD4P3, RP13-210D15.4, RP11-128B16.5, RP11-741G21.1, AC007389.1, RP11-369J21.13, RP11-343C2.9, FAM238A, RP3-465N24.5, CALML3, RP11-100G15.12, RP11-73B2.6, RP11-407P15.1, ZP3RP,
SCGB1A1, ST13P5, GLUD1P6, PPP1R2P2, CTD-2547E10.6, CLCA4, ST3GAL1P1, GPR79P, RP11-343C2.7, HSFY2, RP11-508N22.9, ZNF705EP, IMPA1P1, PSPC1P1, GOLGA8M, RP11-342A23.1, FAM91A3P, AC092798.2, CLDN34, FADS2B, PFN1P3, RP11-403I13.9, HMGN2P28, RP11-15B24.3, RBBP4P2,
TSSK1B, RP11-23J9.6, BMS1P7, SLC6A21P, OR2A1, PSMB3P2, AL365273.1, IDI2, RP11-123K3.4, AC010547.9, RP5-1173I20.1, OFD1P6Y, MT1CP, SCAMP1, H3P4, RPL13P6, AC004381.8, CTD-2285G11.1, AC092835.2, RPS21P4, AP002884.2, HAPSTR1, TRIM26BP, RP11-23J9.7, PKD1L3,
SIGLEC22P, MUC22, RP11-1221G12.2, UBE2L2, ANKRD20A17P, CTD-2313N18.7, ABCB1, RP11-346J10.2, RP11-69H7.2, HNRNPA1P7, AC213203.1, AC000095.12, LRRC77P, ESRRAP2, AC010642.2, ADAM20P1, MED28P7, ANTXRLP1, RNF2P1, RPL23AP51, RP11-25H11.1, RP11-697N18.3, CTD-2207L17.1, MIPEPP3, RP4-614O4.11,
IFITM4P, PDXDC1, AC018735.1, RP11-236F9.2, DEFB109D, RP11-206L10.8, RP11-605P22.1, GCSHP3, ENPP7P4, GNRHR, CFAP99, LMAN1L, RP11-77K12.5, ASB15, SAA2-SAA4, AC243587.1, HMGN2P5, PARGP1, HNRNPCP2, FBP2, CTC-490E21.12, NUS1P2, CH17-478G19.2, RP4-777O23.3, RP11-212P7.1,
RP11-475I24.9, PCBP2, AC130709.1, PTCHD3P1, BMS1P2, TRGV1, STRIP1, ADRB3, RP11-478C6.2, OR6M3P, GLUD1P2, RP11-885B4.2, RP11-98L12.2, RP11-10G12.2, AC009120.3, KIAA0040, EEF1DP2, CSNK2A3, TRGV2, ACSM5P1, SLC30A5, VPS11, PRSS51, FAM25BP, PFN1P6,
RP11-58C22.1, SMURF2P1, SMIM2, RP11-795F19.5, OR5AK1P, RP11-453E17.3, HMGN2P38, CTC-250P20.2, FAM238B, LINC00674, OR2C3, PFN1P4, RP11-6B6.3, RP11-553K23.2, ANKRD7, RP11-702H23.2, CTC-312O10.2, ZNF705A, CCL27, OR5BK1P, RP11-214K3.25, AC023908.1, MT1DP, RP11-143H17.1, AC144568.4,
PDZK1P1, AC073135.8, CICP6, ZNF518A, POLDIP2, BMS1P3, SEC22B, RP11-1036E20.7, DEFB109B, HMGN2P27, ABHD16A, RP11-50E11.2, RP11-353N4.5, RSU1P3, ERICH6, SUGT1P1, C5orf67, RP11-307N16.6, HCG27, PGA5, AC010091.1, ULK4P1, RP3-454G6.2, RP11-848G14.2, WASHC2FP,
RP11-574E24.3, IGKJ2, ENPP7P1, CCDC150P1, LRTM3, HMGB3P20, LA16C-306E5.2, PPP1R2B, CRNN, LDHAL6B, OR7E47P, DPPA2P3, ATE1OSP, CC2D2B, FDPSP7, H3-7, PTMAP4, CCDC196, RP5-1065J22.4, ZFP92, RP11-1281K21.2, GJA9, RP11-119D9.4, RPSAP41, OR5BT1P,
GLUD1P3, RP11-643G16.4, AC025263.3, AC093642.5, RP11-55J15.2, FGF10, C3orf80, SEC16B, MT1X, FXYD6-FXYD2, RP11-727A23.8, NUP210P3, ZNF839P1, TSSK2, R3HDM2, PPP1R2, DPPA2P4, PZP2P, SPDYE18, RP11-903H12.5, RP11-27I1.4, RP11-495P10.10, RP11-262H14.11, ETDB, SPTLC1P1,
ADIPOQ, PDE4DIPP4, VN1R34P, COX7BP2, FAM90A26, OR10J7P, YWHAEP7, RPS10P16, SUGT1P3, OR6E1P, RP11-330M2.4, HMGN2P35, RP11-104G3.2, CHRNB2, CA5B, ENPP7P7, RP11-727A23.1, RP11-322E11.6, PRIM2, RP11-295H24.3, KRT78, RP11-74C1.2, RP11-611O2.3, SRP54-AS1, GS1-124K5.8
